# ZNF770 (zinc finger protein 770)

Organism: Homo sapiens
Source: ChEA3 tissue library, breast
Content: genes co-expressed with the factor in samples of this tissue

Co-expressed genes (300):
NCKAP1, ATAD1, CAMSAP2, SMARCAD1, MFAP3, FAN1, SELENOI, AQR, TRAPPC11, FASTKD2, ELMOD2, NDFIP2, LTN1, HEATR1, ITGAV, EPRS1, PKN2, PTPN13, YTHDC2, NFXL1, PDS5A, USO1, LIG4, LRPPRC, FBXO28,
BIVM-ERCC5, TM9SF3, SPCS3, UBA6, SMAD5, IPO7, UBR1, C5orf24, SLC16A1, ZFYVE9, DDX21, TMED7, SLC39A10, ITCH, KLF5, SUCLA2, RANBP6, EXOC6B, API5, SLC30A1, PRKCI, SKIC3, PIK3C2A, DESI2, ETF1,
GFM2, MARCHF7, XPR1, RYK, FEM1B, UBE3A, COPS2, ZNF146, CFAP97, CUL5, FASTKD1, NIPA2, DDX3X, TRUB1, LGR4, G3BP2, GOPC, SMARCA5, MTMR6, SLC38A2, EFR3A, ABCE1, TMX3, ATP13A3, RBM27,
YWHAG, RNF6, TOMM20, MBLAC2, AASDHPPT, RP11-453E17.3, ASCC3, AFF4, FAR1, ATRN, NAB1, RTTN, ZMPSTE24, OSBPL11, MANEA, CHUK, FBXO30, DNM1L, IARS2, SLC30A6, ZBTB6, KPNA4, POLR1B, LRRC40, MSANTD4,
RRN3, ADSS2, G3BP1, SPRTN, SLC22A15, HMGCR, ACTR2, PIGN, NOC3L, SCYL2, SOCS6, TES, WASHC4, LARP4, ENTPD7, CDC50A, GALNT3, AHCTF1, MIB1, ICE1, FKTN, CARNMT1, CD2AP, IQGAP1, RAB3GAP1,
HACD2, CCNT1, LANCL1, CSNK1A1, NCK1, IARS1, EDEM3, RECQL, SLC30A9, ATP11B, FLRT3, NUS1, COPB1, OBI1, RCBTB1, ZNF322, ATP2C1, TRAPPC8, HSPA9, URB2, TWF1, ATP2A2, ADGRA3, RBM12, STT3B,
CUL3, EFL1, CEBPZ, PARG, ZNF112, MPZL2, EFCAB7, PERP, RANBP2, ETAA1, CAB39, SYNCRIP, SCAMP1, FAM169A, PIK3R4, ABCB10, TRIP12, PPP4R1, PRMT3, MAP3K7, SGPP1, FBXO38, TMEM167A, TCF12, NUP58,
MYO1B, DNAJC3, HS2ST1, TCEA1, DHX15, UBQLN1, NUP133, CAPRIN1, IMPACT, UBE3C, FZD6, DIP2B, SERPINB5, BNC1, SLC71A1, SNX14, CHM, CLINT1, SPTLC1, SLK, RNF111, PKP2, SEC24A, RB1, PREPL,
YAP1, POLR3B, VPS4B, GRPEL2, FNDC3A, KIF5B, DNAJB14, UNC50, ACSL3, RPRD1A, WAPL, LMAN1, PANK3, KIAA0753, SLC6A15, FAF2, SINHCAF, TMEM237, MFN1, POLR2M, BPNT2, ZSCAN29, MIPEP, PAFAH1B1, ZNF189,
MIOS, SEPTIN10, ABRAXAS2, GPR87, CANX, ZUP1, ARL5B, HOXA1, TMEM168, RNASE7, ALS2, PRRC1, LEMD3, DIS3, PTPN11, ELP1, ADAM10, ATR, ZFP91, SGMS2, EXT2, MIER3, STRN, STRAP, DSG2,
ATL2, SOCS4, GLS, TASOR, ACTR3, NIPAL1, PIKFYVE, ZDHHC5, IPO8, WWC2, TSLIG3A, ZNF35, HSPD1, MET, RRAS2, RWDD4, CD109, ASNSD1, RAB3GAP2, SPTY2D1, TMEM33, UTP15, PDIA3, TMEM184C, AL109923.1,
SLC25A46, GART, OXSR1, SLC35D1, ACAP2, HOMER1, MAN2A1, EIF2S3, RC3H2, MEX3C, BBS10, MATR3, COL4A6, PRPF40A, TM9SF2, FCHO2, FRRS1, TP63, TFB2M, SRP72, WRN, MAP3K4, HSPA4L, SLC35F5, FAM114A2
